# Arp2/3 complex binding

Organism: Xenopus tropicalis
Source: Gene Ontology annotations
Aspect: molecular function
Evidence codes: IBA biological aspect of ancestor; IEA electronic annotation

Binding to an Arp2/3 complex, a protein complex that contains two actin-related proteins, Arp2 and Arp3, and five novel proteins (ARPC1-5).

Genes annotated directly (2):
- gmfb (glia maturation factor, beta): enables, IEA; IBA
- gmfg (glia maturation factor, gamma): enables, IEA; IBA

Genes annotated directly: enables, IBA (5):
- nckipsd (NCK interacting protein with SH3 domain)
- wasf1 (WASP family member 1)
- wasf2 (WAS protein family member 2)
- wasf3 (WAS protein family member 3)
- whamm (WAS protein homolog associated with actin, golgi membranes and microtubules)

Identifier: GO:0071933
Parent terms: is a protein-containing complex binding
